Gene list: negative regulation of cell growth
Species: Homo sapiens
Database: Harmonizome dataset GO Biological Process Annotations 2015
Description: Any process that stops, prevents, or reduces the frequency, rate, extent or direction of cell growth. (Gene Ontology, GO_0030308)
Link: http://amigo.geneontology.org/amigo/term/GO:0030308
Set type: biological process

Genes (147):
ACVR1B ACVRL1 ADAM15 ADIPOR1 ADIPOR2 AGT AGTR2 APBB1 APBB2 ARHGAP4 BCL2 BCL6 BDKRB1 BMP10 BMPR2 BST2 BTG1 C10orf90 CAPRIN2 CAV3 CCDC85B CDA CDHR2 CDK5 CDK5R1
CDKL3 CDKN1A CDKN1B CDKN2A CDKN2AIP CDKN2C CDKN2D CGREF1 CRLF3 CRYAB CYP27B1 DACT3 DCBLD2 DCC DCSTAMP DCUN1D3 DDX3X DNAJB2 DNAJC2 DRAXIN EAF2 EI24 ENO1 ENPP1 ESR2
FBP1 FGF13 FHL1 FLCN FOXK1 FRZB GAL GAS1 GDF2 GDF9 GNG4 GREM1 GSK3A HNF4A HRG HYAL1 HYAL2 ING1 INHBA IP6K2 JADE1 LMTK1 MSX1 MT3 MUL1
MYL2 NAIF1 NDRG3 NDUFA13 NDUFS3 NME6 NPPA NPPB NPR1 NRP1 NTN1 OSGIN1 PHB1 PI16 PLXNA3 PML PPARD PPARG PPP1R9B PPP2CA PPP2R1A PPT1 PSRC1 PTPRJ RACK1
RBBP7 RERG RNF6 RTN4 SCGB3A1 SEMA3A SEMA3F SEMA4F SEMA5A SERPINE2 SERTAD2 SERTAD3 SFRP1 SFRP2 SH3BP4 SIPA1 SIRT1 SLIT1 SLIT2 SLIT3 SMAD3 SMAD4 SMARCA2 SMARCA4 SOX17
SPART SPP1 ST7L STK11 TCHP TGFB1 TGFB2 TNK1 TNR TP53 TP53TG5 TRIM40 TRO TSPYL2 ULK1 ULK2 WFDC1 WNT11 WNT3 WNT3A WNT5A WT1
